Organism: Homo sapiens
Source: CellMarker 2.0
Tissue: Stomach
Condition: Gastric Cancer

Marker genes (5):
- BCL2A1 (BCL2 related protein A1): experiment (PMID 34745098)
- CCL5 (C-C motif chemokine ligand 5): experiment (PMID 34745098)
- CXCL9 (C-X-C motif chemokine ligand 9): experiment (PMID 34745098)
- IL2RA (interleukin 2 receptor subunit alpha): experiment (PMID 34745098)
- IL7R (interleukin 7 receptor): experiment (PMID 34745098)

Cell type: M1 macrophage, Stomach, Gastric Cancer
Cell Ontology: CL:0000863
Papers: A Dynamic Transcriptome Map of Different Tissue Microenvironment Cells Identified During Gastric Cancer Development Using Single-Cell RNA Sequencing. Frontiers in immunology 2021 (PMID 34745098)
